# retinitis pigmentosa 97

Organism: Homo sapiens
Source: GenCC gene-disease validity submissions

Genes (1):
- VWA8 (von Willebrand factor A domain containing 8): limited (autosomal dominant, Ambry Genetics); limited (unknown, Labcorp Genetics (formerly Invitae)) PMID:37012052; strong (autosomal dominant, PanelApp Australia) PMID:37012052

Identifier: MONDO:0957314
